Muscle-endothelial cell of vascular tree
Homo sapiens, Harmonizome dataset Tabula Sapiens Gene-Cell Associations

endothelial cell of vascular tree from muscle associated with CL_0002139 (Tabula Sapiens)

Set type: cell type
Association: gene-cell type associations by differential expression of gene across cell types
Measurement: gene expression by RNA-seq

Genes (100):
ICAM4 RND1 RASA4 ADAMTS4 C1QTNF9 RCAN1 SLC6A16 RGS16 IL6 THBD ACKR1 CCL2 SLC9B1 SOX7 APLNR ICAM5 C2CD4B SCN3B MCTP1 TNFRSF10D CLIC2 SERTAD1 HAPLN3 HTR3B STEAP1B
RNF122 SEMA6A RAB3C GJA1 ZNF878 MGAT5B SNAI1 NRN1 JAM2 PCDH11X SSH1 HSPA1A LRRC32 RAMP3 TMEM70 LHX6 ADAMTS1 PLEKHG1 NPDC1 DOC2B DNM3 ECSCR ADAMTS9 MAPK11 SELE
CYP1B1 ID3 ZNF385D ADCY4 CDKN1A CPXM2 TSPAN7 RASA4B LRG1 DNAJA1 SYT15 GIMAP6 SLCO4A1 ADAM15 TIFA SOCS3 PLEKHO2 VEGFC NUTM1 AKAP12 SCARF1 THSD7A DLL1 CSF2RB PIK3C2B
RUMY4 PREX2 GJD4 EMCN CNKSR3 OLFM1 ARID5A TM4SF1 HLA-E HYAL2 STX11 ETS2 BAG3 NSUN6 HSPA1L HEG1 IL6ST PTPRB IFI44L TGM2 ACR KANK3 GJC2 PECAM1 CPNE8
